# negative regulation of epithelial cell proliferation

Organism: Homo sapiens
Source: Harmonizome dataset GO Biological Process Annotations 2023
Set type: biological process
Association: gene-biological process associations from curated gene annotations
Measurement: association by literature curation

Any process that stops, prevents or reduces the rate or extent of epithelial cell proliferation. (Gene Ontology, GO_0050680)

Genes (71):
- APOH (apolipoprotein H)
- STAT1 (signal transducer and activator of transcription 1)
- SOX9 (SRY-box transcription factor 9)
- SULF1 (sulfatase 1)
- SPARC (secreted protein acidic and cysteine rich)
- VASH1 (vasohibin 1)
- SFRP2 (secreted frizzled related protein 2)
- SOX2 (SRY-box transcription factor 2)
- PEX2 (peroxisomal biogenesis factor 2)
- CEACAM1 (CEA cell adhesion molecule 1)
- ATP5F1A (ATP synthase F1 subunit alpha)
- HPN (hepsin)
- NLRC3 (NLR family CARD domain containing 3)
- TINF2 (TERF1 interacting nuclear factor 2)
- TGFBR3 (transforming growth factor beta receptor 3)
- ROBO1 (roundabout guidance receptor 1)
- THBS1 (thrombospondin 1)
- GHRL (ghrelin and obestatin prepropeptide)
- ATOH8 (atonal bHLH transcription factor 8)
- PRL (prolactin)
- PTPRM (protein tyrosine phosphatase receptor type M)
- CAV2 (caveolin 2)
- GDF2 (growth differentiation factor 2)
- NR2F2 (nuclear receptor subfamily 2 group F member 2)
- CDK6 (cyclin dependent kinase 6)
- PTPRK (protein tyrosine phosphatase receptor type K)
- APOE (apolipoprotein E)
- GATA3 (GATA binding protein 3)
- CDKN1C (cyclin dependent kinase inhibitor 1C)
- KLF9 (KLF transcription factor 9)
- FBXW7 (F-box and WD repeat domain containing 7)
- BRCA2 (BRCA2 DNA repair associated)
- MED1 (mediator complex subunit 1)
- CNMD (chondromodulin)
- NF1 (neurofibromin 1)
- TNMD (tenomodulin)
- EREG (epiregulin)
- CYP27B1 (cytochrome P450 family 27 subfamily B member 1)
- FGFR2 (fibroblast growth factor receptor 2)
- CDC73 (cell division cycle 73)
- RUNX3 (RUNX family transcription factor 3)
- DAB2IP (DAB2 interacting protein)
- SYNJ2BP (synaptojanin 2 binding protein)
- SNAI2 (snail family transcriptional repressor 2)
- TGFB1 (transforming growth factor beta 1)
- AIMP1 (aminoacyl tRNA synthetase complex interacting multifunctional protein 1)
- MARVELD3 (MARVEL domain containing 3)
- IL26 (interleukin 26)
- NKX3-1 (NK3 homeobox 1)
- ATP5IF1 (ATP synthase inhibitory factor subunit 1)
- DUSP10 (dual specificity phosphatase 10)
- ALOX5 (arachidonate 5-lipoxygenase)
- RGCC (regulator of cell cycle)
- AQP11 (aquaporin 11)
- EPPK1 (epiplakin 1)
- CAV1 (caveolin 1)
- NUPR1 (nuclear protein 1, transcriptional regulator)
- KRIT1 (KRIT1 ankyrin repeat containing)
- GDF5 (growth differentiation factor 5)
- KRT4 (keratin 4)
- MCC (MCC regulator of Wnt signaling pathway)
- NFIB (nuclear factor I B)
- MTSS1 (MTSS I-BAR domain containing 1)
- CDKN2B (cyclin dependent kinase inhibitor 2B)
- B2M (beta-2-microglobulin)
- MEN1 (menin 1)
- SORD (sorbitol dehydrogenase)
- TGFB2 (transforming growth factor beta 2)
- SFRP1 (secreted frizzled related protein 1)
- MAGED1 (MAGE family member D1)
- CASK (calcium/calmodulin dependent serine protein kinase)

Link: http://amigo.geneontology.org/amigo/term/GO_0050680
